Organism: Homo sapiens
Source: Harmonizome dataset COSMIC Cell Line Gene CNV Profiles
Set type: cell line
Association: gene-cell line associations by copy number variation of gene across cell lines
Measurement: copy number variation by microarray

High copy number (3):
MIR17HG, MIR19B1, GPC5

Low copy number (3):
ZNG1C, FOXD4L3, ALG1L2

Gene set: RPMI-8866
Human B lymphoid cell line, established from the peripheral blood of a 51-year-old American woman with chronic myelogenous leukemia in May 1966. (BRENDA Tissue and Enzyme Source Ontology, BTO_0004206)
